Organism: Mus musculus
Source: miEAA, miRBase Cluster precursor

microRNAs (3):
mmu-mir-497a, mmu-mir-195a, mmu-mir-497b

microRNA set: chr11 70234692 70235135
